Alizarin Red S sodium
Homo sapiens, Probes & Drugs

Targets (6):
- GYRA: biochemical pActivity 4.25
- GYRB: biochemical pActivity 4.25
- PGAM1 (phosphoglycerate mutase 1): biochemical pActivity 5.64
- PKLR (pyruvate kinase L/R): biochemical pActivity 6.7
- PTP1: biochemical pActivity 4.32
- PTPN1 (protein tyrosine phosphatase non-receptor type 1): biochemical pActivity 4.4
